Organism: Homo sapiens
Source: ChEA3 tissue library, prostate
Content: genes co-expressed with the factor in samples of this tissue

Co-expressed genes (300):
KCTD19, MTND4P30, PSMD10P2, RP11-804M7.1, SLA2, SNRNP35, ARID3A, ZNF257, AL354828.1, DDX25, POLR1G, AC008686.1, ODAPH, AC004953.1, RPL13AP6, RP11-692M12.5, RP11-542C16.2, RP11-10G12.2, ANKRD19P, PTGDR2, SUN3, NR1I3, CTC-479C5.12, RPL23AP57, MTCO1P25,
DND1, RPL5P9, RP11-354K4.1, FAM133DP, RP11-290O12.1, RP11-691N7.6, CTC-484M2.1, B3GNT4, CCNB3P1, RP11-315D16.2, SRPK2P1, FAAP24, RP11-345J4.5, YWHAEP1, RP11-234N17.1, RP4-785G19.2, SHC1P2, ZNF526, RPL21P122, RPL5P24, CMB9-22P13.1, ST13P2, PTGIR, PIPSL, DPP6,
RP11-130L8.3, RSU1P2, COA8, AC091492.2, FAM221B, CCL15, DLEC1, BRICD5, ZNF414, SH2D7, RSPH9, AC111200.2, POLD4, DHRS7B, ZNF385C, THOC2, TERB1, NQO2, MGC2752, MESD, RP11-90O23.1, MMP24, RP1-296G17.3, TMEM239, RPL13AP3,
LYPD5, RPL12P12, CSTL1, SPDYE7P, FOXH1, RMND5B, AIPL1, AC129778.2, STOML1, YBX1P1, QTGAL, HOATZ, DEGS2, RPL5P12, ZNF556, ZNF90P3, HMGB1P1, P2RY11, TREX2, SLC13A1, DNAJC17, DBIL5P, MED15P9, LRTOMT, HMGN1P38,
ZNF788P, PPP1R27, ZNF791, SLC4A1APP1, CD72, ITFG2, ZNF766, RP11-734E19.1, PDILT, SLC28A2, CABP7, PRR23C, ST13P15, GS1-309P15.4, RP11-24B13.2, SIX3, RAD9A, GAGE1, PHKG1, TBCAP3, RPSAP75, GUSBP5, PRR19, RP11-48B14.1, FIMP1,
RP11-356M20.2, CCDC74BP1, FUZ, HMGB1P5, EMILIN3, ST13P3, DGCR6, GINS2, CCDC107, KRT42P, NPB, CYP2B6, SLC7A9, RPL12P27, RP11-36C20.1, LSMEM2, SHCBP1L, RP11-93O17.2, DNASE2, CHST5, DNAAF1, ZNF273, RP11-983G14.3, RP11-434D2.9, NSRP1,
PSPN, CTD-2192J16.22, EIF5AL1, CRLF2, SPATA31A7, GPATCH1, GBP1P1, RP4-701O16.5, MIXL1, CRPPA, CCDC34, OR8B6P, TMEM223, RP11-44D5.1, RPGRIP1, ABHD1, GP1BB, RPS8P10, RP11-480O10.2, RPL12P42, NPM1P4, CTU1, CTC-260F20.3, ARL14EP, ZNF20,
FUT2BP, MYL10, RP11-443I9.1, CCDC174, GALNT9, PURA, SYT5, RP11-23E10.4, TRAPPC5, FAM110A, NAP1L6P, BRD7P2, RNASEK-C17orf49, DGAT1, GRK4, RP11-29H23.5, RAB13, CIMIP2A, SLC25A48, METRN, EIF2S2P4, TIMM50, LYPD4, SLC49A3, POU6F2,
SRL, RP11-54D18.4, PPP1R14D, KLLN, EIF2S2P2, GABBR2, C17orf67, CTD-2090I13.3, ZNF567, AC009950.1, RP11-1016B18.1, DALRD3, AC141586.5, SYT14, TEKT3, CWF19L2, TYW2, KB-1027C11.4, AMD1P4, AD000671.6, SRP72P1, RPL23AP38, AC009967.3, MNS1, RP11-820K3.2,
FRG1FP, PRAM1, STAG3L2, KRTAP5-4, NKAP, PRMT7, RPL12P13, C2orf81, XXBAC-BCX105G6.12, SLC39A4, NKX6-2, GCC1, LL0XNC01-131B10.2, ARHGAP19-SLIT1, BAIAP3, RP11-390M11.1, ZNF157, DYDC1, RP11-701I24.1, GAGE12E, RP11-3B12.4, SLC60A2P1, ZG16, TRIML2, PIGM,
CTC-454I21.3, RPF2, CNTD1, RPL23AP31, RP11-12A20.7, C12orf43, PPM1N, CHIAP2, BCL7A, SUPT4H1, STMND1, IFT122, AC007192.4, FOXP3, DNAJC5B, TRIM72, RP11-113I24.1, BCAS4, SLC5A2, CEP104, RP11-209M4.1, SPRY3, SMDT1, SPINK9, PDCD6IPP2,
MTND2P12, RP5-928E24.4, ZNF674, RP11-64B16.2, RPS11P6, RP11-23F23.3, ZDHHC24, RWDD4P2, RP11-15G8.1, FAM124A, C5orf63, GJD2, COG7, GOLGA6L5P, BNIP3P1, AC074019.2, EIF5B, POMT2, RP11-66N5.2, CDHR4, AC013474.4, SWSAP1, GEMIN6, ZBTB8A, HRK

Transcription factor: ZNF90 (zinc finger protein 90)
